Phenotype: short chin
Species: Mus musculus
Database: Mouse Genome Informatics, Mammalian Phenotype annotations of single-gene genotypes
Description: decreased vertical dimension of the inferior portion of the face lying inferior to the lower lip and including the central prominence of the lower jaw
Identifier: MP:0030244
Synonyms: decreased chin height; decreased chin length; reduced chin height; reduced chin length; shortened chin; vertical deficiency of chin
Parent terms: is a abnormal chin morphology

Genes whose perturbation gives this phenotype (1):
- Pds5b (PDS5 cohesin associated factor B): Pds5b<tm1Jmi>/Pds5b<tm1Jmi> PMID:17652350
